# Flattened epiphysis

Organism: Homo sapiens
Source: Enrichr library DisGeNET
Set type: genes associated with a disease
Resource: https://www.disgenet.org

Genes (9):
CCN6, CHST3, EIF2AK3, CANT1, IFT122, COL2A1, COL9A2, SLC26A2, MMP13
